GO term: enzyme-substrate adaptor activity
Species: Saccharomyces cerevisiae S288C
Database: Gene Ontology annotations
Description: An adaptor that brings together an enzyme and its substrate. Adaptors recruit the substrate to its enzyme, thus contributing to substrate selection and specificity.
Identifier: GO:0140767
Parent terms: is a protein-macromolecule adaptor activity
Child terms with annotated genes: ubiquitin-like ligase-substrate adaptor activity (10)
Aspect: molecular function
Evidence codes: IBA biological aspect of ancestor; IDA direct assay; IEA electronic annotation; IGI genetic interaction; IMP mutant phenotype

Genes annotated directly (5):
- CKS1 (cyclin-dependent protein kinase regulatory subunit CKS1): enables, IDA (has input CDC28; has input SWE1) PMID:24186063; IDA (has input CDC6; has input SGD:S000218091) PMID:24186063; IDA (has input SIC1; has input SGD:S000218091) PMID:24186063; IMP (has input CDC28; has input SWE1) PMID:24186063; 2 more
- GAL83 (Gal83p): enables, IGI with SIP1, GAL83 (has input SNF1) PMID:27592031; IEA
- LEM3 (Lem3p): enables, IDA PMID:33320091; IBA
- SIP1 (Sip1p): enables, IGI with SIP2, GAL83 (has input SNF1) PMID:27592031
- SIP2 (Sip2p): enables, IGI with SIP1, GAL83 (has input SNF1) PMID:27592031; IEA

Genes annotated directly: enables, IBA (5):
CDC16, YNR048W, CDC50, CDC23, CDC27

Further genes annotated to more specific terms (10):
RCR1, RCR2, MFB1, UFO1, HRT3, MET30, RAD28, SSH4, EAR1, RAD7
